Set: abnormal external female genitalia morphology
Species: Mus musculus (genes given as human orthologs)
Database: Harmonizome dataset MPO Gene-Phenotype Associations
Link: http://www.informatics.jax.org/searches/Phat.cgi?id=MP:0003126
Set type: phenotype
Association: gene-phenotype associations from phenotyping studies of knockout mice
Measurement: association by various assays depending on phenotype

Genes (16):
- GATA5 (GATA binding protein 5)
- SHH (sonic hedgehog signaling molecule)
- INHBA (inhibin subunit beta A)
- CYP19A1 (cytochrome P450 family 19 subfamily A member 1)
- CHD7 (chromodomain helicase DNA binding protein 7)
- TP63 (tumor protein p63)
- WNT5A (Wnt family member 5A)
- DACT1 (dishevelled binding antagonist of beta catenin 1)
- FSHR (follicle stimulating hormone receptor)
- EFNB2 (ephrin B2)
- IGF2R (insulin like growth factor 2 receptor)
- KL (klotho)
- TBX3 (T-box transcription factor 3)
- RORA (RAR related orphan receptor A)
- LRP6 (LDL receptor related protein 6)
- LHB (luteinizing hormone subunit beta)
